Curated gene-disease associations, Comparative Toxicogenomics Database
Organism: Homo sapiens
Each line gives the genes, then the name.

HSD17B3 (PMID 25526675) -> 17-Hydroxysteroid Dehydrogenase Deficiency
CYP11B2 (OMIM 203400, 610600) -> 18-Hydroxylase deficiency
DECR1 (PMID 25526675); NADK2 (OMIM 616034) -> 2,4-Dienoyl-CoA Reductase Deficiency
ACADSB (OMIM 610006) -> 2-Methylbutyryl-CoA Dehydrogenase Deficiency
FGF8 (PMID 12223415) -> 22q11 Deletion Syndrome
HMGCL (OMIM 246450) -> 3-Hydroxy-3-Methylglutaryl-CoA Lyase Deficiency
HMGCS2 (OMIM 605911) -> 3-Hydroxy-3-Methylglutaryl-CoA Synthase 2 Deficiency
HADH (OMIM 231530) -> 3-Hydroxyacyl-CoA Dehydrogenase Deficiency
SERAC1 (OMIM 614739) -> 3-METHYLGLUTACONIC ACIDURIA WITH DEAFNESS, ENCEPHALOPATHY, AND LEIGH-LIKE SYNDROME
CLPB (OMIM 616271) -> 3-METHYLGLUTACONIC ACIDURIA, TYPE VIIB
HTRA2 (OMIM 617248) -> 3-METHYLGLUTACONIC ACIDURIA, TYPE VIII
AUH (OMIM 250950) -> 3-Methylglutaconic Aciduria, Type I
DNAJC19 (OMIM 610198) -> 3-Methylglutaconic Aciduria, Type V
MCCC1 (OMIM 210200) -> 3-methylcrotonyl CoA carboxylase 1 deficiency
MCCC2 (OMIM 210210) -> 3-methylcrotonyl CoA carboxylase 2 deficiency
CCDC22 (OMIM 300963); WASHC5 (OMIM 220210) -> 3C syndrome
NR3C1 (PMID 11932321) -> 46, XX Disorders of Sex Development
CBX2 (OMIM 613080) -> 46, XY Sex Reversal 5
SRY (OMIM 400045) -> 46,XX SEX REVERSAL 1
SOX9 (OMIM 278850) -> 46,XX SEX REVERSAL 2
WNT4 (OMIM 611812) -> 46,XX SEX REVERSAL WITH DYSGENESIS OF KIDNEYS, ADRENALS, AND LUNGS
DHH (OMIM 233420) -> 46,XY Gonadal Dysgenesis, Complete or Partial, DHH-Related
SRY (OMIM 400044) -> 46,XY SEX REVERSAL 1
SOX9 (OMIM 616425) -> 46,XY SEX REVERSAL 10
MAP3K1 (OMIM 613762) -> 46,XY SEX REVERSAL 6
ZFPM2 (OMIM 616067) -> 46,XY SEX REVERSAL 9
DHH (OMIM 607080) -> 46,Xy Gonadal Dysgenesis, Partial, With Minifascicular Neuropathy
HTOR (OMIM 143460) -> 5-HYDROXYTRYPTAMINE OXYGENASE REGULATOR
OPLAH (OMIM 260005) -> 5-oxoprolinase deficiency
PTS (OMIM 261640) -> 6-pyruvoyl-tetrahydropterin synthase deficiency
EDNRB (OMIM 600501) -> ABCD syndrome
DYRK1B (OMIM 615812) -> ABDOMINAL OBESITY-METABOLIC SYNDROME 3
ATF6 (OMIM 616517) -> ACHROMATOPSIA 7
IGFALS (OMIM 615961) -> ACID-LABILE SUBUNIT DEFICIENCY
POLR1A (OMIM 616462) -> ACROFACIAL DYSOSTOSIS, CINCINNATI TYPE
BMPR1B (PMID 29322508); GDF5 (OMIM 201250) -> ACROMESOMELIC DYSPLASIA 2C
TBX19 (PMID 16390921) -> ACTH Deficiency, Isolated
POMC (PMID 1459535, 2844640, 4367732, 8562174) -> ACTH Syndrome, Ectopic
AIP (OMIM 219090); BMP4 (PMID 16195406); USP8 (PMID 25485838) -> ACTH-Secreting Pituitary Adenoma
ADIPOQ (PMID 11549668); ADIPQTL2 (PMID 11549668) -> ADIPONECTIN, SERUM LEVEL OF, QUANTITATIVE TRAIT LOCUS 2
